Relations of Homo sapiens BEND2 in curated interaction databases, through Pathway Commons

BEND2 interacts with ANAPC11 (IntAct/BioGRID) [PMID 32296183]; APP (BioGRID) [PMID 21832049]; ATXN1 (IntAct/BioGRID/HPRD) [PMID 16713569]; LHX2 (IntAct/BioGRID) [PMID 32296183]; PRR20A (BioGRID) [PMID 32296183]; PRR20B (BioGRID) [PMID 32296183]; PRR20C (BioGRID) [PMID 32296183]; PRR20D (IntAct/BioGRID) [PMID 32296183]; PRR20E (BioGRID) [PMID 32296183]; SF3A2 (IntAct/BioGRID) [PMID 32296183]; ZMYM6 (IntAct/BioGRID) [PMID 32296183].